GO term: DNA N6-methyladenine demethylase activity
Species: Arabidopsis thaliana
Database: Gene Ontology annotations
Description: Catalysis of the reaction: 2-oxoglutarate + an N6-methyl-2'-deoxyadenosine in DNA + O2 = a 2'-deoxyadenosine in DNA + CO2 + formaldehyde + succinate.
Identifier: GO:0141131
Synonyms: DNA N(6)-methyladenine demethylase activity
Parent terms: is a 2-oxoglutarate-dependent dioxygenase activity; is a DNA demethylase activity
Aspect: molecular function
Evidence codes: IDA direct assay; IEA electronic annotation; IMP mutant phenotype; ISS sequence or structural similarity

Genes annotated directly (4):
- AT3G14160 (2-oxoglutarate-dependent dioxygenase family protein): enables, IDA PMID:38432357; IEA
- AT1G11780 (oxidoreductase, 2OG-Fe(II) oxygenase family protein): enables, IDA PMID:38432357; IMP PMID:38432357; IEA
- AT3G14140 (2-oxoglutarate-dependent dioxygenase family protein): enables, IEA; ISS
- AT5G01780 (2-oxoglutarate-dependent dioxygenase family protein): enables, IDA PMID:38432357; IMP PMID:38432357; IEA
